insulin-like growth factor receptor signaling pathway
Homo sapiens, Gene Ontology annotations

The series of molecular signals initiated by a ligand binding to an insulin-like growth factor receptor on the surface of a target cell, and ending with the regulation of a downstream cellular process, e.g. transcription.

Identifier: GO:0048009
Synonyms: IGF receptor signaling pathway; IGF receptor signalling pathway
Parent terms: is a cell surface receptor protein tyrosine kinase signaling pathway
Aspect: biological process
Evidence codes: IBA biological aspect of ancestor; IDA direct assay; IEA electronic annotation; IMP mutant phenotype; IPI physical interaction; ISS sequence or structural similarity; NAS non-traceable author statement; TAS traceable author statement

Genes annotated directly (12):
- IGF1R (insulin like growth factor 1 receptor): involved in, NAS PMID:25604425; IDA PMID:7679099; IDA PMID:7692086; TAS; 1 more
- AKT1 (AKT serine/threonine kinase 1): involved in, IMP PMID:8978681; IEA
- GIGYF2 (GRB10 interacting GYF protein 2): involved in, IMP PMID:20670374; IBA
- PIK3R1 (phosphoinositide-3-kinase regulatory subunit 1): involved in, IPI with IGF1R PMID:7541045; IDA PMID:7782332; IEA
- IRS4 (insulin receptor substrate 4): involved in, IBA
- IGF1 (insulin like growth factor 1): involved in, IMP PMID:19578119; IMP PMID:22351760; IDA PMID:7692086; IDA PMID:7782332; 2 more
- PLCB1 (phospholipase C beta 1): involved in, ISS; IEA
- EIF2AK3 (eukaryotic translation initiation factor 2 alpha kinase 3): involved in, ISS
- IRS1 (insulin receptor substrate 1): involved in, IPI with IGF1R PMID:7541045; IBA
- IRS2 (insulin receptor substrate 2): involved in, IDA PMID:17827393; IBA
- GHR (growth hormone receptor): involved in, IMP PMID:7565946
- GIGYF1 (GRB10 interacting GYF protein 1): involved in, IBA

Genes annotated directly: involved in, IEA (12):
PIK3CA, SHC1, IGF2, MAP2K1, SOS1, PDPK1, GRB2, CRIM1, MAP2K5, MAPK3, RAF1, MAPK1

Complexes and other annotated entities (1):
- Insulin-like growth factor 1 receptor complex: involved in, NAS PMID:25604425
